GO term: terminal bouton
Species: Macaca mulatta
Database: Gene Ontology annotations
Description: Terminal inflated portion of the axon, containing the specialized apparatus necessary to release neurotransmitters. The axon terminus is considered to be the whole region of thickening and the terminal bouton is a specialized region of it.
Identifier: GO:0043195
Synonyms: bouton; presynaptic bouton; synaptic bouton; terminal button
Parent terms: is a presynapse; part of axon terminus
Child terms with annotated genes: hippocampal mossy fiber expansion (2); photoreceptor cell terminal bouton (2)
Aspect: cellular component
Evidence codes: IBA biological aspect of ancestor; IEA electronic annotation; ISS sequence or structural similarity

Genes annotated directly (2):
- PRNP (prion protein): part of, IEA
- VAMP2 (vesicle associated membrane protein 2): located in, ISS

Genes annotated directly: is active in, IBA (14):
CALB1 CPLX1 CPLX3 CPLX4 NAPA NAPB NMU SCGN SLC18A1 SLC18A2 SLC18A3 UNC13A UNC13B UNC13C

Genes annotated directly: located in, IEA (5):
SYP, NTRK2, RAB3A, LRRK2, AP1S1

Genes annotated directly: is active in, IBA | located in, IEA (4):
- AP3D1 (adaptor related protein complex 3 subunit delta 1)
- GHRH (growth hormone releasing hormone)
- OPHN1 (oligophrenin 1)
- PRSS12 (serine protease 12)

Further genes annotated to more specific terms (3):
MICAL1, SNAP25, TNN
